Phenotype: decreased cytosolic large:small ribosomal subunit ratio
Species: Schizosaccharomyces pombe
Database: PomBase single-locus phenotype annotations
Description: A physical cellular phenotype observed in the vegetative growth phase of the life cycle in which the ratio of large to small ribosomal subunits present in the cytosol is lower than normal..
Identifier: FYPO:0004708
Synonyms: decreased 60S:40S cytosolic ribosomal subunit ratio; decreased cytosolic 60S:40S ribosomal subunit ratio; decreased cytosolic large:small ribosomal subunit ratio during vegetative growth; decreased cytosolic ribosomal large:small subunit ratio; reduced cytosolic large:small ribosomal subunit ratio
Parent terms: is a abnormal cellular physical quality phenotype

Genes whose perturbation gives this phenotype (1):
- rrs1 (ribosome biogenesis protein Rrs1): rrs1-L51P (nucleotide_mutation, Not assayed or wild type, Other) PMID:26122634; rrs1-D14/22G (amino_acid_mutation, Not assayed or wild type, Other) PMID:26122634
